Organism: Rattus norvegicus
Source: Gene Ontology annotations
Aspect: biological process
Evidence codes: EXP inferred from experiment; IDA direct assay; IEA electronic annotation; IMP mutant phenotype; ISO sequence orthology; ISS sequence or structural similarity

Genes annotated directly (5):
- Slitrk3 (SLIT and NTRK-like family, member 3): acts upstream of or within, ISO
- Shank3 (SH3 and multiple ankyrin repeat domains 3): involved in, ISS; ISO
- Ntrk3 (neurotrophic receptor tyrosine kinase 3): involved in, EXP (occurs in glutamatergic synapse; occurs in hippocampal formation) PMID:21262467; IDA (occurs in glutamatergic synapse; occurs in hippocampal formation) PMID:21262467
- C1ql2 (complement C1q like 2): involved in, IEA; ISO
- Nptx1 (neuronal pentraxin 1): involved in, EXP (occurs in glutamatergic synapse; occurs in retina) PMID:29024665; IDA (occurs in glutamatergic synapse; occurs in retina) PMID:29024665; IMP (occurs in glutamatergic synapse; occurs in retina) PMID:29024665

Genes annotated directly: involved in, ISO (5):
- C1ql3 (complement C1q like 3)
- Csmd2 (CUB and Sushi multiple domains 2)
- Nrxn3 (neurexin 3)
- Pten (phosphatase and tensin homolog)
- Reln (reelin)

Further genes annotated to more specific terms (4):
Nlgn2, Nrxn1, Nrxn2, Zdhhc12

GO term: postsynaptic density assembly
The aggregation, arrangement and bonding together of a set of components to form a postsynaptic density, a region that lies adjacent to the cytoplasmic face of the postsynaptic membrane at excitatory synapse.
Identifier: GO:0097107
Synonyms: post synaptic density assembly; post-synaptic density assembly; PSD assembly
Parent terms: is a postsynaptic density organization; is a postsynaptic specialization assembly; part of excitatory synapse assembly
Child terms with annotated genes: gephyrin clustering involved in postsynaptic density assembly (6)
